DARS
Homo sapiens, miEAA, NPInter precursor

microRNAs (4):
hsa-mir-320a hsa-mir-32 hsa-mir-206 hsa-mir-411
